Organism: Homo sapiens
Source: GenCC gene-disease validity submissions

Genes (1):
- KIF1A (kinesin family member 1A): strong (autosomal dominant, PanelApp Australia) PMID:21820098 PMID:28708278; strong (autosomal recessive, PanelApp Australia) PMID:21820098 PMID:28708278

Disease: spastic paraplegia 30A, autosomal dominant
Identifier: MONDO:0700307
